Organism: Mus musculus
Source: miEAA, miRPathDB GO Biological process mature

microRNAs (12):
mmu-miR-135a-5p mmu-miR-135b-5p mmu-miR-23a-3p mmu-miR-23b-3p mmu-miR-34a-5p mmu-miR-34c-5p mmu-miR-449a-5p mmu-miR-449b mmu-miR-449c-5p mmu-miR-511-5p mmu-miR-532-5p mmu-miR-582-5p

microRNA set: epithelial cell proliferation involved in mammary gland duct elongation
